# negative regulation of lysosomal protein catabolic process

Organism: Canis lupus familiaris
Source: Gene Ontology annotations
Aspect: biological process
Evidence codes: IEA electronic annotation

Any process that stops, prevents or reduces the frequency, rate or extent of lysosomal protein catabolic process.

Genes annotated directly (1):
- USP8 (ubiquitin specific peptidase 8): involved in, IEA

Identifier: GO:1905166
Synonyms: down regulation of cellular protein breakdown in lysosome; down regulation of cellular protein catabolic process in lysosome; down regulation of cellular protein catabolism in lysosome; down regulation of cellular protein degradation in lysosome; down regulation of lysosomal protein catabolic process; down regulation of lysosomal protein catabolism
Parent terms: is a negative regulation of protein catabolic process in the vacuole; is a regulation of lysosomal protein catabolic process
Regulates: negatively regulates lysosomal protein catabolic process
